citrate synthase activity
Pseudomonas aeruginosa PAO1, Gene Ontology annotations

Catalysis of the reaction: acetyl-CoA + H2O + oxaloacetate = citrate + CoA.

Identifier: GO:0036440
Synonyms: citrate (Re)-synthase activity; citrate (Si)-synthase activity
Parent terms: is a acyltransferase activity, acyl groups converted into alkyl on transfer
Aspect: molecular function
Evidence codes: EXP inferred from experiment; IBA biological aspect of ancestor; IDA direct assay; IEA electronic annotation

Genes annotated directly (2):
- gltA (citrate synthase): enables, EXP PMID:2507528; IDA PMID:7626013; IEA; IBA
- prpC (methylcitrate synthase): enables, IDA PMID:7626013; IEA; IBA
